Curated Gene Ontology annotations of one organism
Evidence codes: ISS sequence or structural similarity

cytoplasm (cellular component, GO:0005737)
- RPL5 (Large ribosomal subunit protein uL18): located in, ISS

nucleus (cellular component, GO:0005634)
- RPL5: located in, ISS

peroxisomal matrix (cellular component, GO:0005782)
- P55311 (Catalase): located in, ISS

Organism: Solanum virginianum
